# cell adhesion molecule binding

Organism: Candida albicans SC5314
Source: Gene Ontology annotations
Aspect: molecular function
Evidence codes: IDA direct assay; IMP mutant phenotype

Binding to a cell adhesion molecule.

Genes annotated directly (5):
- ALS3 (adhesin ALS3): enables, IDA PMID:20805332; IMP PMID:20709785; IMP PMID:22918893
- EAP1 (adhesin EAP1): enables, IMP PMID:20709785
- HWP1 (adhesin factor HWP1): enables, IMP PMID:20709785
- INT1 (Int1p): enables, IMP PMID:9478896
- XOG1 (glucan 1,3-beta-glucosidase): enables, IDA PMID:21713010

Further genes annotated to more specific terms (1):
PRA1

Identifier: GO:0050839
Synonyms: CAM binding
Parent terms: is a protein binding
Child terms with annotated genes: integrin binding (1)
